Disease: peroxisome biogenesis disorder 5B
Species: Saccharomyces cerevisiae S288C
Database: Alliance of Genome Resources disease annotations
Description: A peroxisomal biogenesis disorder that is characterized by the overlapping phenotypes of neonatal adrenoleukodystrophy and infantile Refsum disease and that has material basis in homozygous or compound heterozygous mutation in the PEX2 gene on chromosome 8q21.
Identifier: DOID:0081434
Synonyms: PBD5B
Parent terms: is a autosomal recessive disease; is a peroxisomal biogenesis disorder
Evidence codes: IEA electronic annotation

Associated genes (1):
- PEX2 (ubiquitin-protein ligase peroxin 2): implicated via orthology, IEA based on PEX2 (Hsa)
